# rheumatic myocarditis

Organism: Homo sapiens
Source: Rat Genome Database disease ontology annotations
Evidence codes: IEP expression pattern

Genes annotated directly (4):
- ICAM1 (intercellular adhesion molecule 1): severity, IEP PMID:22987107
- GSN (gelsolin): IEP PMID:25403731
- SELE (selectin E): severity, IEP PMID:22987107
- VCAM1 (vascular cell adhesion molecule 1): severity, IEP PMID:22987107

Identifier: DOID:8481
Synonyms: active rheumatic fever with myocarditis; acute rheumatic carditis; acute rheumatic myocarditis; Rheumatic degeneration of myocardium; rheumatic fever with myocarditis; rheumatoid myocarditis
Parent terms: is a rheumatic heart disease; is a bacterial infectious disease; is a myocarditis
